Set: PPP1R12A
Species: Homo sapiens
Database: Harmonizome dataset Pathway Commons Protein-Protein Interactions
Description: protein phosphatase 1, regulatory subunit 12A. Myosin phosphatase target subunit 1, which is also called the myosin-binding subunit of myosin phosphatase, is one of the subunits of myosin phosphatase. Myosin phosphatase regulates the interaction of actin and myosin downstream of the guanosine triphosphatase Rho. The small guanosine triphosphatase Rho is implicated in myosin light chain (MLC) phosphorylation, which results in contraction of smooth muscle and interaction of actin and myosin in nonmuscle cells. The guanosine triphosphate (GTP)-bound, active form of RhoA (GTP.RhoA) specifically interacted with the myosin-binding subunit (MBS) of myosin phosphatase, which regulates the extent of phosphorylation of MLC. Rho-associated kinase (Rho-kinase), which is activated by GTP. RhoA, phosphorylated MBS and consequently inactivated myosin phosphatase. Overexpression of RhoA or activated RhoA in NIH 3T3 cells increased phosphorylation of MBS and MLC. Thus, Rho appears to inhibit myosin phosphatase through the action of Rho-kinase. Several transcript variants encoding different isoforms have been found for this gene. [provided by RefSeq, Jan 2009] (NCBI Entrez Gene Database, 4659)
Link: http://www.ncbi.nlm.nih.gov/gene/4659
Set type: interacting protein
Association: protein-protein associations from low-throughput or high-throughput protein-protein interaction data
Measurement: association by data aggregation

Genes (674):
AAR2, AARSD1, ABCG2, ABLIM1, ABLIM3, ACTB, ACTBL2, ACTC1, ACTG1, ACTG2, ACTN1, ACTN4, ACTR2, ACTR3, ADD3, AFDN, AHNAK, ALDH18A1, ALDH3A2, ALG3, ALPG, ALPP, ALYREF, ANAPC1, ANAPC2,
ANAPC4, ANAPC7, ANXA2, ANXA4, ANXA6, ANXA8, ANXA8L1, AP2A1, AP2A2, AP2B1, AP2M1, AP2S1, AP3B2, AP3D1, ARF4, ARHGAP17, ARHGAP21, ARHGEF11, ARHGEF12, ARHGEF6, ARHGEF7, ARPC1A, ARPC2, ARPC3, ARPC4,
ARPC5, ARPC5L, ARR3, ARRB1, ARRB2, ATAD3A, ATP5F1A, ATXN10, BCLAF1, BCLAF3, BOLA2, BSG, BSN, BUD13, C1QBP, CA2, CALM1, CAMK2D, CAMK2G, CAPN1, CAPZA1, CAPZA2, CAPZB, CBLB, CBR1,
CCM2L, CCNA2, CCNB1, CCNB2, CCNO, CCT6A, CD59, CDC23, CDC25C, CDC27, CDK1, CDK13, CDK17, CDK3, CDK4, CDK5, CDK7, CDKN1B, CDKN1C, CDV3, CENPF, CFL1, CFL2, CHCHD3, CHCHD6,
CHTOP, CHUK, CILK1, CKS1B, CKS2, CLIC1, CLNS1A, CLTA, CLTB, CLTC, CLU, COG5, COG7, COPRS, COPS5, CORO1B, CORO1C, CPM, CPNE1, CPS1, CSDE1, CSN2, CSNK1A1L, CSNK1D, CSNK1E,
CSNK2A1, CTNNA1, CTNNB1, CTNND1, CTPS1, CTTN, CUL1, CUL2, CUL3, CUL4A, CUL4B, CUL5, DAPK1, DAPK3, DBN1, DCD, DDB1, DDB2, DDX1, DDX21, DDX39A, DDX39B, DDX3X, DDX5, DDX51,
DDX6, DGKE, DGKZ, DHX15, DHX9, DKC1, DLD, DLST, DMPK, DNAJA2, DSG2, DST, DTX3L, DUT, DYNC1H1, DYNC1I2, DYNC1LI1, DYNC1LI2, DYNLL1, DYNLRB1, DYNLT1, DYRK1B, E2F1, EEF1A1, EEF1A2,
EEF1G, EEF2, EFTUD2, EGFR, EIF2AK4, EIF3E, EIF4A1, EIF4A3, EIF4B, ELAVL1, EPB41L3, EPPK1, ERH, ESPL1, EXOC3, EXOC4, EXOSC9, EZR, FANCE, FASN, FBL, FBXO25, FBXO46, FIP1L1, FLII,
FLNA, FLNB, FLOT1, FLOT2, FMNL1, FOLR1, FOS, FSCN1, FYN, G3BP2, GAPDH, GDI2, GFPT1, GMFB, GNAI1, GNAI2, GNAI3, GNAS, GNB1, GNB2, GNB4, GNG12, GPRC5A, GRB2, GRWD1,
GSN, GSTM1, GSTM3, GSTP1, GTF3C2, H1-1, H1-10, H1-2, H2AC19, H2AC21, H2AX, H2BC17, H2BC9, H3C2, H4C6, HACD3, HADHB, HAUS5, HDAC2, HDAC7, HMGA1, HNRNPA0, HNRNPA1, HNRNPA1L2, HNRNPA2B1,
HNRNPC, HNRNPCL1, HNRNPD, HNRNPF, HNRNPH1, HNRNPH2, HNRNPK, HNRNPM, HNRNPR, HNRNPU, HSBP1, HSP90AA1, HSP90AB1, HSPA1B, HSPA1L, HSPA5, HSPA6, HSPA8, HSPB1, HSPD1, HTATSF1, HTRA1, IDE, IDH3G, IGF2BP1,
IL16, ILF2, ILF3, ILK, IMPDH2, INF2, IPO7, IQGAP1, IQSEC1, IRAK1, IRS4, ITPR3, JAK1, JCAD, JUP, KCNAB1, KDM1A, KIF24, KLHL42, KPNB1, KRT17, KRT18, KRT7, KRT8, LAD1,
LARP7, LATS1, LBR, LEO1, LGALS1, LIMA1, LIMD1, LIN7C, LMNA, LMNB1, LMNB2, LMO7, LRCH2, LRP11, LRRC47, LRRFIP2, LRRK2, LSR, LUC7L2, LUZP1, LYN, LYPD3, LZTS2, MAD1L1, MAP1B,
MAP3K1, MAP3K14, MAP3K3, MAP3K7, MAPK1, MARVELD2, MATR3, MAX, MCM2, MCM3, MCM4, MCM6, MCM7, MIOS, MISP, MOB1A, MPDZ, MPRIP, MRPL11, MYC, MYH10, MYH14, MYH9, MYL12A, MYL2,
MYL6, MYO18A, MYO1A, MYO1B, MYO1C, MYO3B, MYO6, MYOCD, NAA10, NAP1L1, NCKAP1, NEXN, NKTR, NOL12, NOLC1, NONO, NOP10, NOP2, NOP56, NPM1, NRDC, NRF1, NSUN2, NUAK1, NUCLEOLIN,
NUDT5, NUP88, NUSAP1, OSGEP, P3H1, P4HB, PABPC1, PABPC3, PABPC4, PACSIN3, PAK5, PALM2AKAP2, PALS1, PAN2, PATJ, PAWR, PAXIP1, PCMT1, PDCD6, PDE4D, PDLIM7, PDS5A, PDS5B, PFDN1, PFDN5,
PFKFB3, PGK1, PHGDH, PHKA2, PI4KA, PIK3C2A, PIK3R4, PKM, PKMYT1, PKP2, PKP3, PLEC, PLK1, PLS3, POC1A, POC1B, POLDIP3, POLR1A, POLR1B, POLR1C, POLR1F, POLR2E, POTEKP, PPAN, PPIA,
PPL, PPM1A, PPM1B, PPP1CA, PPP1CB, PPP1R10, PPP1R12B, PPP1R12C, PPP1R2, PPP1R7, PPP1R8, PPP1R9B, PPP2R1A, PPP3CA, PPP6R3, PRDX1, PRKAR1A, PRKCD, PRKCI, PRKCQ, PRKDC, PRKG1, PRMT1, PRMT5, PRP4K,
PRPF3, PRPF8, PTBP1, PTPN11, PTPRJ, PUS1, RAB11FIP5, RACGAP1, RAD21, RAF1, RAI14, RANGAP1, RBBP7, RBM10, RBM14, RBM39, RBMX, RBX1, RCC2, RGS7, RHOA, RIPK3, RNF20, RNF40, RNH1,
ROCK1, ROCK2, RPA1, RPA2, RPA3, RPL10, RPL11, RPL12, RPL14, RPL15, RPL17, RPL18, RPL18A, RPL19, RPL21, RPL22, RPL23, RPL23A, RPL24, RPL26, RPL27, RPL27A, RPL28, RPL3, RPL30,
RPL31, RPL35, RPL35A, RPL36, RPL4, RPL6, RPL7, RPL7A, RPLP0, RPLP1, RPLP2, RPN2, RPRD1B, RPS11, RPS13, RPS14, RPS15A, RPS16, RPS17, RPS18, RPS19, RPS20, RPS23, RPS25, RPS26,
RPS28, RPS3, RPS3A, RPS4X, RPS5, RPS6, RPS7, RPS8, RPS9, RRAS2, RSRC2, RTN4RL2, RUVBL1, RUVBL2, S100A6, S100A9, SAFB2, SAG, SAMM50, SASS6, SCIN, SCYL2, SDAD1, SDC3, SDHA,
SERBP1, SERPINB5, SERPINH1, SETD7, SF3B1, SF3B2, SF3B3, SFPQ, SH2D4A, SHC1, SHMT2, SIAH2, SIPA1L1, SKP1, SKP2, SLC25A3, SLC25A4, SMARCA5, SMC1A, SMC3, SMU1, SNRNP200, SNRNP40, SNRPD1, SNRPD2,
SNTB2, SNW1, SOS1, SPECC1, SPECC1L, SPIN1, SPIN3, SPINDOC, SPRR2A, SPRR2B, SPRR2E, SPTAN1, SPTBN1, SPTBN2, SQSTM1, SRP14, SRP9, SRPK2, SRRM2, SRSF10, SSBP1, ST6GAL2, STAG2, STAT1, STK38,
STOM, STRAP, STT3B, SVIL, SYNPO, TAB1, TAF1, TAOK2, TASOR2, TCOF1, THRAP3, TJP1, TMOD3, TMPO, TPM1, TPM2, TPP2, TRIM28, TRIM29, TRIM47, TRIM69, TRMT112, TRPV4, TTC7A, TTLL12,
TUBA1A, TUBA1B, TUBA1C, TUBA3C, TUBA4A, TUBA8, TUBB, TUBB2A, TUBB3, TUBB4A, TUBB4B, TUFM, TYMP, UACA, UBA52, UBB, UBC, UBR5, UGDH, USP39, UTP18, VAV2, VAV3, VCP, VIM,
VPS35, WAPL, WDR1, WDR26, WDR43, WDR77, WEE1, XPO5, XRCC5, XRCC6, XRN2, YBX1, YBX3, YLPM1, YTHDF3, YWHAB, YWHAE, YWHAG, YWHAH, YWHAQ, YWHAZ, ZC3H18, ZNF185, ZRANB2
